microRNA set: CANX
Species: Homo sapiens
Database: miEAA, NPInter precursor

microRNAs (6):
hsa-mir-150 hsa-mir-206 hsa-mir-222 hsa-mir-320a hsa-mir-421 hsa-mir-448
